Organism: Homo sapiens
Source: Harmonizome dataset GO Cellular Component Annotations 2025
Set type: cellular component
Association: gene-cellular component associations from curated gene annotations
Measurement: association by literature curation

Genes (2):
- JCHAIN (joining chain of multimeric IgA and IgM)
- PIGR (polymeric immunoglobulin receptor)

Gene set: polymeric IgA immunoglobulin complex
A protein complex composed of two, three, or four monomeric IgA immunoglobulin complexes linked through both direct disulfide bonds and through disulfide binded monomers of J chain acting as a bridge. Each IgA monomer consists of two identical immunoglobulin heavy chains of an IgA isotype and two identical immunoglobulin light chains, held together by disulfide bonds. Dimeric IgA is sometimes complexed additionally with secretory component, and present in the extracellular space, in mucosal areas or other tissues, or circulating in the blood or lymph. (Gene Ontology, GO_0071749)
Link: http://amigo.geneontology.org/amigo/term/GO:0071749
